# gastrointestinal adenoma

Organism: Drosophila melanogaster
Source: Alliance of Genome Resources disease annotations

Associated genes (2):
- Apc (APC-like): implicated, CEA (Apc2<g10>|Apc<Q8>) PMID:26853366
- Apc2 (Adenomatous polyposis coli 2): implicated, CEA (Apc2<g10>|Apc<Q8>) PMID:26853366

Identifier: DOID:4147
Synonyms: GI adenoma
Parent terms: is a gastrointestinal system benign neoplasm; is a adenoma
